Organism: Homo sapiens
Source: TransmiR v3, ChIP-seq

Level 1: binding at a predicted promoter (82):
- hsa-let-7b
- hsa-mir-5188
- hsa-mir-3155a
- hsa-mir-6796
- hsa-mir-1234
- hsa-mir-4793
- hsa-mir-3128
- hsa-mir-4514
- hsa-mir-3143
- hsa-mir-1207
- hsa-mir-3646
- hsa-mir-6724-1
- hsa-mir-10392
- hsa-mir-555
- hsa-mir-4712
- hsa-mir-6782
- hsa-mir-3677
- hsa-mir-2355
- hsa-mir-6857
- hsa-mir-6777
- hsa-mir-12128
- hsa-mir-29b-2
- hsa-mir-10522
- hsa-mir-4522
- hsa-mir-4660
- hsa-mir-4440
- hsa-mir-4763
- hsa-mir-4737
- hsa-mir-2467
- hsa-mir-7845
- hsa-mir-5696
- hsa-mir-6764
- hsa-mir-4486
- hsa-mir-10393
- hsa-mir-5693
- hsa-mir-10397
- hsa-mir-4677
- hsa-mir-6077
- hsa-mir-3619
- hsa-mir-3913-2
- hsa-mir-3198-2
- hsa-mir-146b
- hsa-mir-3913-1
- hsa-mir-3648-1
- hsa-mir-7155
- hsa-mir-1205
- hsa-mir-5194
- hsa-mir-940
- hsa-mir-10399
- hsa-mir-1206
- hsa-mir-197
- hsa-mir-29c
- hsa-mir-4441
- hsa-mir-3184
- hsa-mir-663a
- hsa-mir-10401
- hsa-let-7a-3
- hsa-mir-6505
- hsa-mir-33b
- hsa-mir-3190
- hsa-mir-7-3
- hsa-mir-6730
- hsa-mir-5187
- hsa-mir-10396a
- hsa-mir-1302-10
- hsa-mir-12136
- hsa-mir-3188
- hsa-mir-6724-3
- hsa-mir-5087
- hsa-mir-661
- hsa-mir-3648-2
- hsa-mir-3138
- hsa-mir-5584
- hsa-mir-9898
- hsa-mir-1293
- hsa-mir-6769a
- hsa-mir-8075
- hsa-mir-1296
- hsa-mir-6859-2
- hsa-mir-1302-3
- hsa-mir-4680
- hsa-mir-6724-2

Level 2: binding at a promoter supported by high-throughput data (111):
- hsa-mir-320a
- hsa-mir-2909
- hsa-mir-103a-1
- hsa-mir-3064
- hsa-mir-6835
- hsa-mir-5695
- hsa-mir-614
- hsa-mir-3917
- hsa-mir-30b
- hsa-mir-6776
- hsa-mir-6827
- hsa-mir-623
- hsa-mir-3157
- hsa-mir-937
- hsa-mir-4449
- hsa-mir-5094
- hsa-mir-18a
- hsa-mir-19a
- hsa-mir-583
- hsa-mir-1825
- hsa-mir-3912
- hsa-mir-6886
- hsa-mir-3650
- hsa-mir-1302-4
- hsa-mir-6775
- hsa-mir-30d
- hsa-mir-1306
- hsa-mir-4512
- hsa-mir-3614
- hsa-mir-1244-1
- hsa-mir-7705
- hsa-mir-6850
- hsa-mir-4666a
- hsa-mir-23a
- hsa-mir-4263
- hsa-mir-30c-1
- hsa-mir-6797
- hsa-mir-27a
- hsa-mir-148b
- hsa-mir-4721
- hsa-mir-98
- hsa-mir-1248
- hsa-mir-3662
- hsa-mir-6859-3
- hsa-mir-6819
- hsa-mir-6787
- hsa-mir-711
- hsa-mir-548d-1
- hsa-mir-20a
- hsa-mir-4751
- hsa-let-7i
- hsa-mir-647
- hsa-let-7f-2
- hsa-mir-3140
- hsa-mir-6759
- hsa-mir-5000
- hsa-mir-24-2
- hsa-mir-19b-1
- hsa-mir-1307
- hsa-mir-1204
- hsa-mir-4779
- hsa-mir-4461
- hsa-mir-6515
- hsa-mir-554
- hsa-mir-3615
- hsa-mir-4657
- hsa-mir-155
- hsa-mir-641
- hsa-mir-3189
- hsa-mir-4308
- hsa-mir-616
- hsa-mir-4727
- hsa-mir-191
- hsa-mir-6816
- hsa-mir-4434
- hsa-mir-5009
- hsa-mir-637
- hsa-mir-6514
- hsa-mir-6849
- hsa-mir-92a-1
- hsa-mir-4639
- hsa-mir-612
- hsa-mir-1304
- hsa-mir-5047
- hsa-mir-1914
- hsa-mir-4651
- hsa-mir-30e
- hsa-mir-3193
- hsa-mir-17
- hsa-mir-6755
- hsa-mir-21
- hsa-mir-939
- hsa-mir-4459
- hsa-mir-423
- hsa-mir-6843
- hsa-mir-636
- hsa-mir-7111
- hsa-mir-3680-2
- hsa-mir-4485
- hsa-mir-1291
- hsa-mir-3153
- hsa-mir-6766
- hsa-mir-4453
- hsa-mir-3652
- hsa-mir-6844
- hsa-mir-3618
- hsa-mir-425
- hsa-mir-581
- hsa-mir-6848
- hsa-mir-4755
- hsa-mir-2116

Transcription factor: AFF4 (ALF transcription elongation factor 4)
